phosphogluconate dehydrogenase (decarboxylating) activity
Bos taurus, Gene Ontology annotations

Catalysis of the reaction: 6-phospho-D-gluconate + NADP+ = D-ribulose 5-phosphate + CO2 + NADPH + H+.

Identifier: GO:0004616
Parent terms: is a oxidoreductase activity, acting on the CH-OH group of donors, NAD or NADP as acceptor
Aspect: molecular function
Evidence codes: IBA biological aspect of ancestor; IEA electronic annotation

Genes annotated directly (1):
- PGD (phosphogluconate dehydrogenase): enables, IEA; IBA
